SCMH1 (Scm polycomb group protein homolog 1)
Homo sapiens, ChEA3 tissue library, retina

Content: genes co-expressed with the factor in samples of this tissue

Co-expressed genes (300):
AGAP1 DTX1 KAT5 DHDDS FAM222A ZNF398 BICRAL CNTFR APBB1 WASH3P ANKS1A ENHO HPCA LHFPL4 MADD KBTBD4 MAPK8IP1 CDK20 PLPP7 UNC5A IGSF21 TRBV26OR9-2 ABHD10 NRXN2 EVL
SLC1A7 DIRAS2 TMCC2 CHRNB2 CAMK2B RAP1GAP RP11-96L14.7 KCNH2 NCOA2 DNM1 AMER3 ABLIM2 NECAP1 SMAP2 BTRC KLC4 FAM120B ANGEL1 GLT1D1 ZNF34 KCNIP2 PCDHAC2 IQSEC1 ARID2 AMPH
DUSP26 SNAP91 PCARE C1QTNF4 SLC35F1 GBA2 CPLX3 TMEM108 WASH7P PSD CAMTA1 NTNG2 RUNDC3A KIF1A ATP6V0A1 CIPC BRSK2 ROGDI CKB LRTM2 RTN4RL1 ALMS1 ARHGAP32 MSI1 PLEKHB1
ZFR2 ARHGEF11 NGB PWWP2A ANKRD17 NRN1L GABRG2 CNRIP1 CASZ1 DNAJC18 CYTH1 DRD2 ADCY5 CDK5R2 DHPS TUB CFC1 ABCG4 KCNB2 PCBP3 ATP1A3 MAPK8IP2 ASB8 ZNF510 AANAT
USP11 NGRN PTPRN2 NCOA1 DNAJC27 ARL3 RERE TCERG1L GDAP1 DSCAML1 UQCC2 SH3GL2 SCAMP5 BRAF SLC25A12 BBS4 EXD2 OSCP1 LINGO1 VAX2 CKMT1B ESRRG ABHD16A GPR162 DISP3
FO538757.1 ELP3 BSN SYT1 MAK PGBD5 AMIGO1 FAM135A TAFA3 GNAZ EPB41 CHD5 ZXDC FAM89A FBXO21 COA5 ARHGEF4 SIRT3 GIGYF2 PCBP4 ZNF385B SVOP NRL KLHL8 ACVR1B
BSPRY CLCN6 TSPAN7 PTPRN LRRC47 DEDD ZNF33A REEP2 MCF2L LPCAT1 FNDC9 HDAC5 TMEM179 SDR39U1 DPF3 IFT22 FAM229B AFF2 PROX1 LINGO3 LAPTM4B ANKRD53 SYNGR1 UQCRH PACSIN1
OR13J1 NECTIN1 JMJD1C AP3M2 DYM TRAJ49 TNRC6C CDH23 DNAJC6 SLC32A1 TECPR1 JPH3 RNF157 PLCG2 BRD3OS LAMP5 AKNA KCNIP4 BSCL2 WNK2 ZNF385A PIP4P1 RBM23 CCDC177 GPRIN1
FBXO31 SGIP1 SLC8A2 SEC11C FAM161B NPRL2 SERF1B RP11-291L22.9 POU6F1 UNC13B PEX5L FAM168A BIN1 ISCA1 CPNE6 PODXL2 RAX2 ZNF883 CCDC92B GABRB3 GLMN HCN1 NRTN ELMOD1 MARCHF9
SPINK4 SEZ6 FEV ADCY8 PDZD2 ANKRD33B MOAP1 TOMM70 SRRM3 CTBP2 CACNA2D2 ATP6V0B TLCD3B GPR153 SMIM45 KLHDC3 ELFN1 SNCB FRS3 LRIT1 SLC35E1P1 TOGARAM1 COX20 MAGEF1 PRKCZ
TRAC GRINA LBHD1 GNG13 ADAP1 CRHR2 NPY CCDC136 MAP2 CNNM3 ACOT13 PRR35 GLS2 IMPDH1 RCVRN SEC24B SAMD11 TMEM138 HIPK1 N4BP3 NPM2 SLC17A7 PIGH MTFR1L SNAP25
CHTOP ADGRB1 ZDHHC18 CHGA SLC8A3 PPP1R9A MED19 LRRC24 OR13E1P PTPN18 WNT10A RP11-195F19.5 PGA5 KLHDC2 NDN RP11-358N4.3 RTBDN WDTC1 FOXO3 CABP2 LIN7A MED8 BACC1 GPBP1 RTP5
